male meiosis II
Arabidopsis thaliana, Gene Ontology annotations

A cell cycle process comprising the steps by which a cell progresses through male meiosis II, the second meiotic division in the male germline.

Identifier: GO:0007142
Synonyms: male meiosis II nuclear division
Parent terms: is a meiosis II; is a male meiotic nuclear division
Aspect: biological process
Evidence codes: IEA electronic annotation; IMP mutant phenotype

Genes annotated directly (1):
- JASON (aspartyl/glutamyl-tRNA(Asn/Gln) amidotransferase subunit): acts upstream of or within, IMP PMID:21257792 | involved in, IEA

Genes annotated directly: involved in, IEA (4):
AT1G04030 AT2G30820 AT2G33400 AT5G44040
